# retrograde axonal transport

Organism: Caenorhabditis elegans
Source: Gene Ontology annotations
Aspect: biological process
Evidence codes: IBA biological aspect of ancestor; IEA electronic annotation; IMP mutant phenotype

The directed movement of organelles or molecules along microtubules from the cell periphery toward the cell body in nerve cell axons.

Genes annotated directly (3):
- dhc-1 (Dynein heavy chain, cytoplasmic): involved in, IMP PMID:21307258; IBA; IEA
- dli-1 (Dynein light intermediate chain): involved in, IMP PMID:21307258
- lis-1 (Lissencephaly-1 homolog): involved in, IBA

Further genes annotated to more specific terms (4):
- cdka-1 (Cyclin-dependent kinase 5 activator 1)
- unc-104 (Kinesin-like protein unc-104)
- arp-11 (Actin-related protein 10)
- cdk-5 (Cyclin-dependent-like kinase 5)

Identifier: GO:0008090
Synonyms: retrograde axon cargo transport
Parent terms: is a axonal transport
Child terms with annotated genes: retrograde synaptic vesicle transport (2); retrograde axonal transport of mitochondrion (1); retrograde neuronal dense core vesicle transport (1)
